Organism: Rattus norvegicus
Source: Alliance of Genome Resources disease annotations
Evidence codes: IEA electronic annotation

Associated genes (1):
- Plp1 (proteolipid protein 1): implicated via orthology, IEA based on PLP1 (Hsa), Plp1 (Mmu)

Disease: hereditary spastic paraplegia 2
A hereditary spastic paraplegia that has material basis in mutation in the PLP1 gene on chromosome Xq22.2.
Identifier: DOID:0110773
Synonyms: spastic paraplegia 2; spastic paraplegia type 2; SPG2; SPPX2; X-linked spastic paraplegia 2
Parent terms: is a X-linked recessive disease; is a hereditary spastic paraplegia
